Organism: Homo sapiens
Source: ChEA3 tissue library, muscle
Content: genes co-expressed with the factor in samples of this tissue

Co-expressed genes (300):
ZNF81, TRPM7, ATR, ZNF484, CEP57L1, TOR1AIP2, ATM, FER, MAN1A2, DYNC2H1, CEP162, DRC9, AFG2A, ZNF616, CEP295, VIRMA, WDR5B, GDAP2, ERCC6L2, SRBD1, SDCCAG8, SMU1, ZSCAN20, AL109923.1, CPLANE1,
ACAP2, APLF, LIN7C, TRIP11, POFUT3, TMEM184C, TUT7, POLK, RUFY2, ATP7A, NEK1, SLC38A6, ZNF451, DNAJC13, AQR, RPGRIP1L, ZNF624, WASHC4, TGS1, ZNF528, ZNF426, TBCK, TBC1D12, ZNF284, ZNF836,
TMOD3, ZNF112, HERC4, NPAT, PIK3C3, ZNF329, RAB3GAP2, ZBTB41, PMS2, ZNF227, EVI5, ZNF557, SLC33A1, FBXO22, RO60, ARFGEF1, CYP20A1, ASCC3, ZZZ3, AASDH, CHM, ZNF559-ZNF177, ZNF234, CASP8, DNAJB14,
SLFN12, STAM2, TFPI, ARID4B, SKIC3, ZNF148, ZNF841, SECISBP2L, CATSPERT, DCLRE1C, SLC4A7, ANGEL2, SOCS4, CEP97, ZNF226, FBXL2, CPSF2, NBEAL1, DMXL1, SLC30A4, SNX14, RLIM, PTAR1, IFT88, ZNF559,
ZNF583, FAM151B, TIGD6, AP3B1, CDKL4, LCA5, CC2D2A, NPHP3, DNAJC3, PIGN, THADA, ODR4, MCM9, ATL3, SLC35D4, PCNX4, APPBP2, VCPIP1, WDR36, RELCH, TOPORS, TTC5, GCC2, TBCCD1, PHACTR2,
GPATCH2, RAD51B, CEP152, PIBF1, RANBP2, TRNT1, RAB22A, INVS, ZNF544, CCDC186, CDC42BPA, TNPO1, TCP11L1, POMK, MDM2, ZNF417, ERGIC2, ZNF121, VPS4B, STXBP4, CCDC66, SMC6, SPICE1, KRABD5, DNAI4,
SBNO1, UBA6, ZNF766, PIKFYVE, SCLT1, SAR1A, TRPS1, CNTLN, ZFP30, ZNF699, TASOR, FRRS1, DUTP7, TMTC3, ZNF570, RBMS3, ZNF225, EXOC1, ZBED6, SETX, BROX, ARHGAP12, PRMT9, KCTD18, ARMC2,
INTS2, RP11-449H3.3, KLHL11, MLH3, MED23, SENP5, PAFAH1B2, CLDN18, NBAS, ATP6V1A, DOCK7, ZMYM1, INTS6, ZNF805, FRG1HP, TPR, BDP1, CEP192, GOLGB1, PDZD8, RP11-632K20.7, MGA, SGTB, TBC1D31, SLC30A7,
CEP76, ETAA1, RAPGEF6, PPIP5K2, HPS5, ANKRD36, RNASEL, NBN, PLEKHA3, FNIP1, STXBP5, AHI1, FKTN, CHD9, USP8, SLC30A6, PGGT1B, ZRANB3, UBE2CP1, ZNF829, ZNF350, ANKRD42, MTAP, ZNF230, NAV3,
ZNF277, RP11-454F8.2, UTP25, PUS7L, TRDMT1, INIP, KDM5A, FSIP1, SLC35F5, BAG4, EDEM3, GNAI3, R3HCC1L, TBL1XR1, RBM45, GPATCH11, FSBP, DSEL, REV3L, GTF2H2C, PANK2, ANKIB1, NSUN3, EIF2AK2, WRN,
UGGT2, UGGT1, PIK3C2A, ERBIN, CSNK1G3, TAOK3, TRIM4, CNOT2, ULK4, TTC39B, ZBTB24, ZFP82, GTF2H1, TRMT5, PHF3, DHX8, CFAP97, ZNF439, VMA21, FAM111A, MINDY2, KIF3A, SOAT1, OTULIN, NDUFB4P1,
RSPRY1, UEVLD, SLFN5, DST, HFE, CENPC, VPS41, CLHC1, RP11-176H8.1, ZNF717, PIK3CA, MAGI3, FANCM, UTP20, ZKSCAN5, WDR35, MSH3, CDK13, SBF2, PLA2R1, FOXN2, CEP120, VTI1A, SLC39A9, DHX29

Transcription factor: ZNF221 (zinc finger protein 221)
